microRNA set: RP11-282K24.3
Species: Homo sapiens
Database: miEAA, NPInter mature

microRNAs (1):
hsa-miR-106a-3p
